GO term: hydroxyapatite binding
Species: Mus musculus
Database: Gene Ontology annotations
Description: Binding to hydroxyapatite, the calcium phosphate mineral of formula Ca10(PO4)6(OH)2 found both in rocks of nonorganic origin and as a component of bone and dentin.
Identifier: GO:0046848
Synonyms: hydroxylapatite binding
Parent terms: is a small molecule binding
Aspect: molecular function
Evidence codes: IBA biological aspect of ancestor; IDA direct assay; ISO sequence orthology

Genes annotated directly (8):
- Bglap3 (bone gamma-carboxyglutamate protein 3): enables, IBA
- 5530400C23Rik (RIKEN cDNA 5530400C23 gene): enables, ISO
- Bglap2 (bone gamma-carboxyglutamate protein 2): enables, IDA PMID:17693256; IBA
- Muc19 (mucin 19): enables, IDA PMID:25512380
- Hacd1 (3-hydroxyacyl-CoA dehydratase 1): enables, ISO
- Bglap (bone gamma carboxyglutamate protein): enables, IBA
- Amelx (amelogenin, X-linked): enables, IDA PMID:11852235
- Apoe (apolipoprotein E): enables, ISO
